microRNA set: HCN channel complex (GO:0098855)
Species: Rattus norvegicus
Database: miEAA, GO Annotations indirect mature

microRNAs (2):
- rno-miR-1-3p
- rno-miR-133a-3p
